LINGO2 (Homo sapiens): relations recorded in curated interaction databases

LINGO2 interacts with APP (BioGRID) [PMID 21832049]; CMAS (BioGRID) [PMID 33961781]; CNPY3 (IntAct/BioGRID) [PMID 28514442, 33961781]; EMG1 (BioGRID) [PMID 33961781]; GAPDHS (IntAct/BioGRID) [PMID 28514442, 33961781]; H1-1 (BioGRID) [PMID 33961781]; LGALS1 (IntAct/BioGRID) [PMID 28514442, 33961781]; LINGO1 (IntAct/BioGRID) [PMID 28514442, 33961781]; LMAN2L (IntAct/BioGRID) [PMID 28514442, 33961781]; NAXD (IntAct/BioGRID) [PMID 28514442, 33961781]; PTPRD (IntAct/BioGRID) [PMID 28514442, 33961781]; SEMG2 (BioGRID) [PMID 33961781]; SLC34A2 (IntAct/BioGRID) [PMID 28514442, 33961781]; SMURF2 (IntAct/BioGRID) [PMID 28514442, 33961781]; STK11IP (IntAct/BioGRID) [PMID 28514442, 33961781]; TRIM11 (IntAct/BioGRID) [PMID 28514442, 33961781]; UQCC1 (BioGRID) [PMID 33961781]; USP7 (BioGRID) [PMID 36243803].